Cell type: Granulocyte, Undefined, Acute Myeloid Leukemia
Species: Homo sapiens
Database: CellMarker 2.0
Cell Ontology: CL:0000094
Papers: Acute Myeloid Leukemia iPSCs Reveal a Role for RUNX1 in the Maintenance of Human Leukemia Stem Cells. Cell reports 2020 (PMID 32492433)
Tissue: Undefined
Condition: Acute Myeloid Leukemia

Marker genes (2):
- MPO (myeloperoxidase): experiment (PMID 32492433)
- PRTN3 (proteinase 3): experiment (PMID 32492433)
